myogenesis
Homo sapiens, Harmonizome dataset GeneRIF Biological Term Annotations

The developmental sequence of events leading to the formation of adult skeletal muscle tissue. The main events are: the fusion of myoblasts to form myotubes that increase in size by further fusion to them of myoblasts, the formation of myofibrils within their cytoplasm and the establishment of functional neuromuscular junctions with motor neurons. At this stage they can be regarded as mature muscle fibers. (Gene Ontology, GO_0007519)

Set type: biological term
Association: gene-biological term associations from literature-supported statements describing functions of genes
Measurement: association by literature curation

Genes (52):
HEY1, PAX3, PABPN1, FRG1, DUX4L1, NGFR, RBFOX2, KCNJ2, DSEL, PLAU, FGF8, PAPPA, NFATC2, IGF2, BMP4, MBNL3, ENO1, MYOG, ADAR, KMT5B, FHL3, SRPK3, FLNB, HIF1AN, UBE4B,
HDAC5, ADIPOQ, TRIM72, HDAC6, IGF1, FXR1, CDK16, CAND2, MTOR, ANGPT2, MEGF10, PTK2, ZNF37A, MYF5, SVIL, OTX2, BMP2, FBXO40, MEF2C, MIR206, SIRT2, INPP5K, MYOD1, DYSF, MIR411,
HMGB3, NFATC3
